CHST2 (Homo sapiens): relations recorded in curated interaction databases

CHST2 interacts with BIRC3 (BioGRID) [PMID 30948266]; CANX (BioGRID) [PMID 33961781]; HSPA5 (BioGRID) [PMID 33961781]; MYC (BIND) [PMID 12808131]; RNF208 (BioGRID) [PMID 31862882].